PDX1 (pancreatic and duodenal homeobox 1)
Homo sapiens, ChEA3 tissue library, innate immunity

Content: genes co-expressed with the factor in samples of this tissue

Co-expressed genes (300):
RBMY1HP PROP1 PHKG1P2 OR10K1 RP11-1217F2.21 CTAGE13P AC138472.4 AP000403.3 OR51A9P OR5H1 OR51A3P FTLP13 RBMY2YP RBMY2QP RBMY2KP CTD-2526L21.3 SLC9B1P2 USP9YP25 AL591704.9 RP5-1193P9.2 RFPL4AP7 HMGCS2 OR56A7P RBBP8NL RP11-304C16.2
MED15P6 KRTAP12-1 SLC25A1P4 PHKBP2 AC136612.1 RP11-315O8.1 XXYAC-YR12DB5.1 RP11-614F17.1 OR14I1 RP11-459D22.1 MOB1AP1 RP11-468N14.4 AMMECR1LP1 RP11-344A7.1 FEZF1 IL6RP1 CT47A11 OR4F15 POU5F1P7 TRIAP1P1 RP11-304C16.3 MRPL45P1 CRISP1 IGKV3-25 SLC22A7
AC005033.6 RP11-356O22.4 SEPTIN10P1 IGHVIII-47-1 AC133551.1 RP11-654F3.1 TP53TG3F RP11-652G5.1 PNPLA4P1 RPSAP35 RP11-465I4.3 MARK2P5 CYCTP RP11-513O17.1 OFD1P9Y RP11-359P18.6 CTD-2230M5.1 FAM90A28P KRTAP29-1 CHRNB3 RP11-698E18.1 GIMD1 COX7A2P2 RP11-1072N2.4 RP11-321E2.12
RP1-81D8.5 RP11-480G7.3 TSPY14P RP11-485B17.9 CHRM1 NDUFA12P1 OR52E3P RP11-355K23B.1 RP11-401F2.2 OR1AA1P KMT5AP1 AC092642.1 RP11-12L8.2 RP11-626K17.5 C2orf69P2 RP11-361A23.2 RBMY2OP FTH1P6 HNRNPA1P69 MTND2P4 IGHV1OR21-1 RP11-536C10.14 RP11-53M11.5 LRRC34P1 OR4N2
RP11-815J4.5 RP11-1217F2.9 MTND1P22 RP11-374I15.1 DDX43P2 FEM1AP3 CTC-559E9.9 RP11-567B20.2 TPSG1 AC000374.1 MTND2P30 RP11-163O19.3 SPMIP7 MTCO3P24 RP11-118H4.3 SLC25A1P2 ZNF619P1 RP11-69I13.1 MTCO2P19 RP11-738O11.13 RP11-87O11.1 KRTAP12-3 CFHR5 LDHBP3 RP11-165D20.1
ADH1A CTC-499B15.1 NF1P10 HIGD1AP8 OR4C11 CTB-118P15.3 AC002542.2 RP11-1O7.1 RP11-459D20.1 CGB2 AP000563.2 RP11-68D16.1 OPN1MW3 AC092580.1 AC005008.3 RP11-640I15.2 RP11-252O18.3 SLC35G3 RP11-52B19.8 YPEL5P3 ZYG11AP1 OR4T1P SHISA6 FABP5P13 GC
RPS17P11 RP11-483E23.3 RP4-808O4.2 OR1E3 IL20RA OR5G4P GPATCH11P1 CTB-60B18.15 PSMC1P13 DUXAP11 MBD3L5 OR5J2 OR4K12P OR7E83P LRRC37A14P RP11-339A11.1 YTHDF1P1 TRIML1 RBMX2P5 OR2T7 OR13C7 GS1-164F24.1 OR2U1P OR7E104P AP000567.27
AGGF1P9 INTS6P1 HMGB1P47 RP3-323B6.1 CA7 RP11-571I18.2 RP11-1180F24.1 MAP1LC3P CDIPTOSP AF277315.19 CTD-2119L1.1 ANKRD30A OR2A15P AC079355.1 XKRYP6 RP11-32D4.1 RP13-379L11.3 SNAI1P1 FAM90A15 RP11-180I4.1 RPL23AP39 GARS1P1 SAGE2P OTOR CTD-2526A2.6
RP4-785J1.1 MTND3P1 OR4A2P MAPKAPK5P1 RP11-146F11.2 OR7E10P VHLL LA16C-2F2.5 RPL21P50 RP11-403N16.5 RPL36AP35 RP11-44I10.5 RP11-1217F2.17 TSPY8 OR10J6P TERF1P1 RP11-350E12.6 OR2A25 AC006335.6 USP9YP27 UBQLN3 OR4D10 IFNL4 LIPK MTND2P31
U66059.29 RP11-715F10.6 CTBP2P1 CTD-2014N11.3 OR56B4 UBTFL10 BPIFB5P RAMP2 OR4D2 TAS2R41 RPL5P25 UBE2V1P4 OR7E24 GMFBP1 MTATP6P25 AC078974.2 CTD-2014N11.1 TARS2P1 OFD1P6Y SLC29A4P2 TPRX1P1 RP11-452D12.1 SHISA3 RP11-521F1.1 RP11-723C11.2
BCLAF1P2 RP4-799G3.1 SLC6A10P BP-2171C21.2 RP11-402P6.2 USP17L11 MTND5P29 POU3F1 OR2A5 CEACAM1 PIEZO1P2 TTR OR9I2P FAM197Y9 MIA AC013262.1 RP11-83M16.1 KRT82 VN1R25P DDX55P1 LUZP4P1 ATP6V0A4 TUBB4BP4 RP5-1114G22.1 IGKV2OR2-7
IGKV2OR2-7D CEACAMP11 HOXA7 SYNPO CCK RP11-182N22.7 PNOC TFAMP1 AC015977.5 TDGP1 RP11-291C6.1 AC073987.2 RP11-466J24.1 IGLJCOR18 MTND5P21 DHFRP2 DHRS7C PARP1P2 RP11-379I19.2 TSPY20P OR56B1 CTA-246H3.8 OR5A1 OR4D6 RP11-342F21.1
